Organism: Homo sapiens
Source: Probes & Drugs

Targets (10):
- LMNA (lamin A/C): biochemical pActivity 5.6
- MAPT (microtubule associated protein tau): biochemical pActivity 5.2
- XBP1 (X-box binding protein 1): biochemical pActivity 5.0
- MAPK1 (mitogen-activated protein kinase 1): biochemical pActivity 6.0
- HSD17B10 (hydroxysteroid 17-beta dehydrogenase 10): biochemical pActivity 4.8
- HPGD (15-hydroxyprostaglandin dehydrogenase): biochemical pActivity 4.6
- ATM (ATM serine/threonine kinase): biochemical pActivity 5.15
- FFP: biochemical pActivity 4.35
- ALDH1A1 (aldehyde dehydrogenase 1 family member A1): biochemical pActivity 4.95
- TSHR (thyroid stimulating hormone receptor): biochemical pActivity 5.0

Compound: PD218490
